Organism: Homo sapiens
Source: Gene Ontology annotations
Aspect: biological process
Evidence codes: IBA biological aspect of ancestor; IEA electronic annotation; ISS sequence or structural similarity; TAS traceable author statement

Genes annotated directly (6):
- MYO10 (myosin X): involved in, ISS; IBA
- PRICKLE1 (prickle planar cell polarity protein 1): involved in, IEA
- TUBA1A (tubulin alpha 1a): involved in, TAS PMID:12090300
- TUBA1B (tubulin alpha 1b): involved in, TAS PMID:12090300
- TUBA1C (tubulin alpha 1c): involved in, TAS PMID:12090300
- TUBB (tubulin beta class I): involved in, TAS PMID:12090300

Genes annotated directly: involved in, IEA; IBA (6):
CCDC88A CCDC88B CCDC88C HOOK1 HOOK2 HOOK3

Genes annotated directly: involved in, IBA (27):
KIF12, KIF13A, KIF13B, KIF14, KIF15, KIF18A, KIF18B, KIF19, KIF20A, KIF20B, KIF21A, KIF21B, KIF22, KIF23, KIF25, KIF27, KIF2A, KIF2B, KIF2C, KIF3B, KIF3C, KIF6, KIF7, KIF9, KIFC1,
MAP6, MAP6D1

Further genes annotated to more specific terms (190):
CAMSAP3 UBB FHIP1B BORCS5 DYNC2I1 FLOT2 ACTR1B RAB6A TRAK1 CLIP3 DYNLT3 SYNE2 TUB PCM1 BLOC1S1 KIF28P ARMC10 DYNC2LI1 IFT172 BLOC1S6 KIF5A IFT74 SUN1 DST DCTN2
RAB17 MGARP DLG2 TRIM46 CILK1 ACTR10 FYCO1 KIF17 BLOC1S3 DYNLRB1 STAU2 BLOC1S2 RHOT2 NDE1 ARHGAP21 IFT88 HAP1 IFT54 SOD1 KIF5C HTT WASF1 SFPQ AP3M2 KXD1
APBA1 ARMCX2 ATG5 DYNC1I2 BAG3 IFT122 KIFAP3 MAPK8IP3 HIF1A NEFL MAPT RAB1A BICD1 ACTR1A RABGEF1 IFT20 KIFC2 INTU MYO5A MAP1A FUZ AP3M1 MAP1S WDR19 SSX2IP
TMEM230 BLOC1S5 RABL2B BORCS7 HNRNPU CDR2L TANC2 APP DYNLT2B IFT57 SPAG17 ATG16L1 UXT BICDL2 LCA5L VAMP7 AP3S2 DYNLT1 OPA1 TRAK2 DYNLL1 GRK2 IFT70B SYBU RPGR
TTC21B HDAC6 IFT80 TERF2 LRPPRC BORCS6 CCDC186 DTNBP1 TMEM108 BLOC1S4 DYNC1I1 AP3B2 NDEL1 CDC42 IFT70A IFT81 SYT4 BICD2 MECP2 LCA5 SNAPIN KIF1C KIF1A KIF5B WDR35
KIFBP KIF3A BORCS8 PAFAH1B1 IFT52 ARL8A DYNLRB2 AP3S1 MYO19 DAW1 RHOT1 WDPCP IFT56 MREG NETO1 ARMCX1 HSPB1 KIF1B PPFIA2 KIF4A IFT38 FHIP1A IFT22 RAB27B GPR45
FNBP1L BICDL1 F8A1 DYNC1H1 IFT43 SUN2 TULP3 ACTN4 TTC21A WASL TMEM201 MAK PURA COPG1 ARMCX6 AP3B1 AP3D1 IFT140 DYNLL2 SPG11 NEFH ARMCX3 IFT46 MAP2K1 RAB21
IFT25 CLN3 IFT27 CEP131 SPAST ARRB1 STAU1 ARL8B HSBP1 KIF16B DYNC2I2 DYNC2H1 PEX14 FHIP2A AKTIP

GO term: cytoskeleton-dependent intracellular transport
The directed movement of substances along cytoskeletal fibers such as microfilaments or microtubules within a cell.
Identifier: GO:0030705
Parent terms: is a intracellular transport
Child terms with annotated genes: transport along microtubule (187); actin filament-based transport (7); vesicle cytoskeletal trafficking (55)
